Organism: Drosophila melanogaster
Source: FlyEnrichr library GO Biological Process GeneRIF Predicted zscore
Set type: genes predicted for the term from their co-expression with genes already linked to it

Genes (21):
Ote, amx, Cks30A, Mocs2B, Psf1, aurB, SmD1, PCNA, TFAM, Pgam5, Bub3, Cdk2, Psf2, mad2, Su(var)205, ric8a, Tbp, His2Av, U2af50, asf1, Art1

Gene list: dTTP biosynthetic process (GO:0006235)
